mesenteric artery
Mus musculus, Alliance of Genome Resources curated wild-type expression

Identifier: EMAPA:17312
Parent terms: is a artery
Child terms with annotated genes: inferior mesenteric artery (1)
Aspect: anatomical structure

Genes expressed here (13):
- Myh11 (myosin, heavy polypeptide 11, smooth muscle): (TS22, knock-in reporter) PMID:33356387; (TS28, knock-in reporter) PMID:33356387; 1 more
- Hey2 (hairy/enhancer-of-split related with YRPW motif 2): (TS19, RNA in situ) PMID:10692439
- Ehd2 (EH-domain containing 2): (TS28, immunohistochemistry) PMID:31600286
- Ace (angiotensin I converting enzyme): (TS23, RNA in situ) PMID:21267068
- Pdgfa (platelet derived growth factor, alpha): (TS28, knock-in reporter) PMID:25166724
- Acta2 (actin alpha 2, smooth muscle, aorta): (TS20, immunohistochemistry) PMID:20829512
- Csrp2 (cysteine and glycine-rich protein 2): (TS23, RNA in situ) PMID:9815145
- Kdr (kinase insert domain protein receptor): (TS22, RNA in situ) PMID:9510027
- Ptprm (protein tyrosine phosphatase receptor type M): (TS22, RNA in situ) PMID:9510027
- Dcn (decorin): (TS24, RNA in situ) PMID:7961765
- Neo1 (neogenin): (TS22, immunohistochemistry) PMID:16552762
- Pitx2 (paired-like homeodomain transcription factor 2): (TS21, RNA in situ) PMID:10585561
- Cav1 (caveolin 1, caveolae protein): (TS28, immunohistochemistry) PMID:31600286

Further genes annotated to more specific terms (1):
- Th (tyrosine hydroxylase)
